Organism: Caenorhabditis elegans
Source: Gene Ontology annotations
Aspect: biological process
Further genes annotated only to more specific terms: 353
Evidence codes: IEA electronic annotation; IGI genetic interaction

Genes annotated directly (6):
- arid-1 (AT-rich interactive domain-containing protein arid-1): acts upstream of or within, IGI with xbp-1 PMID:30287474
- hcf-1 (Host cell factor homolog hcf-1): acts upstream of or within, IGI with xbp-1 PMID:30287474
- abf-1 (Antibacterial factor-related peptide 1): involved in, IEA
- fkh-9 (Forkhead transcription factor fkh-9): acts upstream of or within, IGI with xbp-1 PMID:30287474
- sin-3 (Paired amphipathic helix protein sin-3): acts upstream of or within, IGI with xbp-1 PMID:30287474
- abf-2 (Antibacterial factor-related peptide 2): involved in, IEA

GO term: defense response to other organism
Reactions triggered in response to the presence of another organism that act to protect the cell or organism from damage caused by that organism.
Identifier: GO:0098542
Parent terms: is a defense response; is a response to other organism
Child terms with annotated genes: xenophagy (4); defense response to symbiont (349)
